# PMC3799442-supp Gkt678 nar-01667-h-2013-File013.xlsx-ST1-EWS-FLI1 Modulated Probesets And Selected By GO Terms Cell Cycle And Apoptosis FLI1

Organism: Homo sapiens
Source: Enrichr library Rummagene transcription factors
Set type: gene sets mined from supplementary tables of open-access papers
Resource: https://rummagene.com/

Genes (304):
CASP3, TNFSF15, UTP11, NBL1, NEK6, E2F2, PKD2, SH3GLB1, EAF2, BCAT1, PARD3B, DAPK1, HSPD1, CASP6, KRAS, CHFR, FOXO1, PDCD4, ANXA4, PEG3, PPT1, PRKAA1, SPC24, CFLAR, CDK8,
JADE1, CD5, SPC25, HASPIN, RTN3, RAD9A, OPA1, BCL2L13, POU4F1, CDC7, H2AX, IER3, PLK4, CLASP2, CYLD, CYFIP2, NTN1, HMGB1, E2F5, LZTS1, KNTC1, YARS1, ING4, CSE1L, DIDO1,
FLCN, SPAG5, TNFRSF1A, CDC5L, CUL7, CABLES1, DRAM1, GDNF, SQSTM1, CTCF, DUSP22, SULF1, CUL1, CDC123, PLK2, PHLDA1, CHAF1B, AIFM1, NDUFS3, ANAPC1, PAWR, TNFSF18, NGFR, LATS2, MAPK8,
QSOX1, MACF1, PDIA3, COL18A1, VDAC1, NME1, CHAF1A, CUL3, EPHB2, RRAGA, NLRP1, PPP6C, TADA2A, PRKCE, PPP2CA, SMC3, DDX12P, CCNA2, CDK4, SASH1, IGFBP3, PPM1F, RGS2, BAX, HIGD1A,
CDKN2C, UBE2I, API5, SENP5, FXR1, FAF1, BARD1, IRF1, ANAPC2, SART1, CCNH, CHEK1, EI24, UHMK1, MICOS10-NBL1, MN1, CDC45, IFITM2, CUL2, MCM5, DCLRE1A, AURKB, CIZ1, NFKBIA, ATP1A1,
LDHB, TRIB3, BIRC3, ITGB3BP, EVA1A, TBX3, SERF2, NEDD9, CCT2, SCARB1, TSC2, PDCD2, BRCA2, PDCD2L, MCM6, SOCS2, SUGT1, IL6, IL1B, CD63, COP1, RAD1, QTRT1, MAPK1, CUL4B,
HSPB1, PPP1CC, PSMD1, GSPT1, DKC1, STK17B, DST, TNFAIP3, PECR, IFITM3, TNFRSF9, GTPBP4, CCND1, CDC6, APAF1, RASSF5, BAG4, BIN1, BCL2L12, PML, MCM3, MAD2L1, CTSB, LIG3, G0S2,
TRAF3, PDS5B, MSH6, SYCP3, FAIM, FBXO5, BNIP1, IL4I1, TNFRSF18, RTEL1, PDGFA, SMC4, HELLS, NDUFS1, RIPK1, ADORA1, HTATIP2, SKP2, FGF7, BABAM2, BMPR2, PAK1, GRIK2, TSC1, CARD14,
CDC14A, RIF1, ASPM, USP16, CDKN1C, CSDE1, MPHOSPH9, NASP, INHBA, MTFP1, POLA1, NOD1, DNAJA3, EXT2, TCF7L2, PMS1, MCM7, CARD10, BAG2, LGALS1, BIRC2, JAG2, VEGFA, SKA2, ALK,
TADA3, CDK2, TGFB2, MFN2, BTG1, MAPRE1, NCAPD3, CDT1, DUSP6, MALT1, CCND2, SESN1, DUSP4, CASP1, DDAH2, MKI67, CDK6, PHB1, GPS2, DAPK2, TRIM13, FANCI, SUV39H2, ZMYND11, SEMA6A,
DDX11L8, PDE1B, DEDD, NOLC1, SERINC3, CUL5, VEGFC, FASTKD2, RFFL, MBD4, BCL10, MRPS30, E2F1, CDCA8, MAPRE2, GULP1, BCAR1, ACVR1B, CYCS, CDC25A, WWOX, PDGFC, BCL2L11, GAS7, PPP3CB,
TERF2, SOX9, RBL1, CASP8AP2, ADORA2A, VASH1, DAXX, OSM, PSEN1, TLK1, CHEK2, ERCC3, ESPL1, HSPA9, CBX4, DDX11, DNAJA2, PIK3CB, MAP3K20, SH3KBP1, ASAH2, CDC23, ZWINT, MCM2, CCNF,
GAS2L1, NFYC, STAT1, SIRT2

Study: PMC3799442
